Organism: Gallus gallus
Source: Gene Ontology annotations
Aspect: molecular function
Evidence codes: IEA electronic annotation; ISS sequence or structural similarity

Genes annotated directly (1):
- RBM24 (RNA binding motif protein 24): enables, ISS

Genes annotated directly: enables, IEA (6):
TYMS, FMR1, SSB, LARP6, LIN28A, A0A8V0XD43

GO term: sequence-specific mRNA binding
Binding to messenger RNA (mRNA) of a specific nucleotide composition or a specific sequence motif.
Identifier: GO:1990825
Parent terms: is a mRNA binding
